FLT1 (fms related receptor tyrosine kinase 1)
Homo sapiens, KEA3, prePPI library

Content: binding partners predicted by PrePPI

Interacting proteins (529):
COMT, IRAK1, FGFR4, TCF4, ILK, STAT1, TRAF6, GRK5, VAV3, EPHB4, GHR, ALDH1A3, LMCD1, PTGES3, STRADA, SHC2, TPM3, ACVR1, YES1, EPHA10, STK3, MERTK, NTRK3, EPHB6, JAK2,
NCK1, APP, PRKACG, MAPK9, ITGA4, ERBB4, UBR5, INSR, NMUR2, CXCR4, MAP3K11, PRKG1, INPPL1, F3, TRIB2, MYC, GADD45B, ATR, VCAM1, NCK2, FGF2, CUL3, ANXA2, PTPN11, TNK2,
PLCG1, TNFRSF10B, MIA3, PIK3CG, DCLK1, SRMS, AKT1, FGFR1, MAP3K12, PDGFRB, TRIB3, CXADR, RYK, PTGS2, MYLK, GNAI2, CDH5, AFAP1L2, RHOA, EPHB2, KSR1, TTK, DOCK5, LMTK2, ITK,
SOCS2, ABI2, PRKAA1, IRAK3, TNIK, MAP2K3, EGFL7, POMK, MSN, NPR1, MARK3, SH2D2A, MNAT1, PTK6, ERCC6, AR, CIP2A, PTK2B, CALR, HHEX, MET, NCF1B, LATS2, PRKCB, EDNRB,
PRKCE, PRKCZ, MAP2K5, HCLS1, MAPKBP1, RBFOX2, BLK, PLAUR, HIPK3, TNNI3, TEK, THY1, CDK7, CTNNB1, TNNI1, RET, SRC, DDR2, DLL4, FN1, SOCS7, VWF, CDKN2A, NOTCH4, LYN,
UBD, DDR1, CHRNE, CXCL8, AGER, NPM1, TXK, GRB2, NTRK1, DOCK4, UBE3A, SIRT1, HCK, TNFRSF1A, PARD3, NOS3, PTK2, ITGB1, TRIB1, EGF, EP300, MARK1, MAP3K2, ATP1B1, FGF10,
NUAK1, LAPTM4A, ROBO4, TPM2, CD8A, NIM1K, PRKCA, MAP2K4, STK32B, MINK1, CSNK1D, IL12A, PAK1, BMPR1B, PTPN2, PTPRJ, ALK, SHD, RIPK1, JAK1, TRAF5, CCND1, GHSR, SRPK1, BMPR2,
MAP4K1, HBEGF, SMAD4, ATM, FLT3, TACR1, F2R, RARG, MAP3K3, DOCK1, TRAF1, AKT2, CRKL, VEGFA, ACVR1B, MLKL, PPARG, TMEM245, SH2D3A, ESR1, NOS1, YWHAH, ABI1, INPP5D, IRS1,
ADORA1, EPHA3, BIRC2, NR1H2, GPX3, EDN1, STAP1, CRK, TYK2, MAP3K13, TAOK2, MAP3K1, PPP1R12B, SORBS1, PRKCD, PRSS3, CLK4, TRAF2, IRS2, PDGFB, VTN, PGF, TGM2, NEDD4, PIK3R1,
EPS8, PIK3CB, SCYL3, MAPKAPK2, CSF1R, RPS6KA2, SMAD3, CFLAR, SOCS5, RB1, ABL2, DMPK, CRYAB, BTK, AGT, VAV2, ITGA5, NRIP1, NOTCH1, ARNT, KALRN, SHC1, NPHP1, EPHA6, MTCL2,
CAMKK2, BMX, HIF1A, PKMYT1, RXRG, PAK2, PML, YWHAB, STAT5B, TNF, MAPK3, GRB10, DOCK2, DYRK1A, PRKCQ, CDK6, PPARGC1A, MAP3K20, CAV1, AKT3, LGALS1, TLR4, KDM6B, CDK15, ERBB3,
SNRK, YWHAQ, MATK, GUCY2C, GSK3B, RNF14, CCNB1, ACVRL1, YWHAE, SIK3, ABI3, MTOR, CNMD, ELANE, EPHA7, FRK, ARRB2, ESR2, RBP4, MYLK2, SQSTM1, NPPC, VDR, IGF1R, SP100,
FKBP4, LIMK1, CHRNB2, SP1, RASA1, CD74, TLN1, HSPG2, CXCL10, CBL, BIRC3, PGR, PKM, ACVR2A, MAP4K5, BMPR1A, ROCK1, MCC, CDKL1, NRP1, PTPRG, CCND3, SYK, FKBP1B, ROS1,
HIPK2, BRAF, ROR1, HDAC4, RXRA, DIPK2B, CARTPT, GRB14, SPRY1, NRP2, BRCA1, HSPB7, FLT4, SRF, STRADB, JAK3, VEGFD, STX7, PLK2, BMP4, CBLB, MYH11, CXCL12, OXTR, CCNE1,
MAPK1, GRM1, EPHA5, SPP1, LCP2, TPM1, SMAD7, PTPN1, VEGFC, MAP3K7, EPHB1, AXL, PHKG2, MARK4, CSNK1E, IKBKE, APC, IL6, CD2AP, CDK5, KLF9, IRAK4, FES, SH2D3C, SHB,
ADAM9, LDLR, STAT3, IKBKB, FGFR3, CHUK, PPP2CA, SOCS1, MAPK10, OXT, ITGB3, TBX5, CDK4, CAMK1D, CDH13, EEA1, TSSK3, YWHAZ, SOCS3, DOCK3, RNF6, SCARB1, EPHA1, LCK, NCOA2,
NR0B2, TGFBR2, EPHA4, FHL2, SORBS3, INSRR, PRKD1, CLK3, ITGB2, SH2B2, GRK2, MAP3K9, PIM2, IL6ST, FGFR2, TIE1, MAP2K1, LRRK2, TEX14, TGFBR1, EPHA2, PLAU, NEK6, KIT, MAP3K10,
MED1, YWHAG, FGR, GATA4, JUN, IGFBP5, RIPK2, ITSN1, TPM4, JUNB, PTPRF, FGF18, PDPK1, THRAP3, MAP2K7, FER, CLK1, MAP3K4, EIF2AK3, KDR, CDK1, SLA2, VCL, CD44, RECK,
MAP3K14, PRKACA, GAB2, PIK3R3, CCL2, CDK2, MAP3K21, PRKAR2A, IGFBP3, ROR2, CDK13, VEGFB, GADD45G, CSNK2A1, ERBB2, RAF1, EREG, PDGFRA, SH3RF1, SFN, CLNK, ULK1, FYN, RARA, MAP3K5,
EPHB3, PTPRB, PRKACB, PLCG2, IGFBP7, MAPK8, CHRNB4, GRB7, ATP1A1, RPS6KB1, TLR3, NPY5R, NTRK2, SHC3, SPRY2, ACVR2B, EDNRA, IL6R, MAP2K6, SHE, ERG, PRKD3, XRCC1, ITGA2, RTN4,
ABL1, EPHA8, ATP1A2, MUSK, RBPJ, TEC, HOMER1, HIPK1, MAP3K6, FLT1, CSK, STAT5A, STK38, FGF9, S100A9, CALCRL, CCL11, ZAP70, BCAR1, PLS3, EGFR, ADRB2, ROCK2, STK4, NAA35,
MAPK8IP1, LATS1, PSEN1, TNS3
